Gene list: myocardial stunning
Species: Homo sapiens
Database: Harmonizome dataset DISEASES Text-mining Gene-Disease Association Evidence Scores
Set type: disease
Association: gene-disease associations from automated text-mining of biomedical literature
Measurement: association by text-mining

Genes (88):
SIX4 ADORA1 TNNT2 SOD2 PLN ZNF92 SLC8A1 CNOT1 CASQ2 KNG1 CASQ1 CAT SIX5 MYL2 CAST AMY2A DNAH8 ADORA3 NEBL ACE UPF1 CXADR CHD3 TNNI3 ATIC
TPM1 MGAM ADA NOS2 SMUG1 NOS3 MYBPC2 IFITM3 C1QTNF5 HAND1 AQP1 HSPA1A MYL12A MMP2 EEF2 PTGS2 RERE TERF2 ATP2A1 HSPA4 PROS1 ADCY2 CRYAB MLX HLA-DOB
ERG ARHGEF12 SLC4A4 BRD4 CSN3 HMOX1 GNB1 NT5E TIMP4 ICAM1 GPX5 GPX4 GPX1 KCNJ11 MB SELP SOD3 TBXA2R IGLV2-14 SERPINC1 EPHX2 EDN1 PTMS MYBPC3 NPPC
IGLV2-8 SERPINB6 NACA MAPT SRC IL6 CALM3 CALM2 CALM1 FN1 ADO PGF MMP9
